# FECH

Organism: Homo sapiens
Source: miEAA, NPInter mature

microRNAs (3):
- hsa-miR-16-1-3p
- hsa-miR-25-3p
- hsa-miR-423-5p
